Organism: Homo sapiens
Source: Enrichr library DisGeNET
Set type: genes associated with a disease
Resource: https://www.disgenet.org

Genes (18):
ABCB1 ANKRD36 BACE1 COQ2 DIS3L2 ENO1 GER HPGDS IL10 IL17A MSMB MST1 PACS1 PLG SOD1 TEK TLR2 TMPRSS13

Gene set: Intestinal Volvulus
